Organism: Mus musculus
Source: miEAA, GO Annotations indirect mature

microRNAs (4):
- mmu-miR-1194
- mmu-miR-494-3p
- mmu-miR-539-5p
- mmu-miR-706

microRNA set: nucleokinesis involved in cell motility in cerebral cortex radial glia guided migration (GO:0021817)
